Organism: Mus musculus
Source: miEAA, GO Annotations indirect mature

microRNAs (8):
mmu-miR-3097-3p, mmu-miR-329-3p, mmu-miR-3473c, mmu-miR-3473d, mmu-miR-362-3p, mmu-miR-466g, mmu-miR-674-5p, mmu-miR-717

microRNA set: diphthine synthase activity (GO:0004164)
